Transcription factor: FOXI1 (forkhead box I1)
Species: Homo sapiens
Database: ChEA3 tissue library, colon
Content: genes co-expressed with the factor in samples of this tissue

Co-expressed genes (300):
ATP6V0A4, SCGB1D2, DLX5, NXF2, NXF2B, CALML3, OBP2B, LHX1, TENT5D, AC023347.2, RP11-627D16.2, KRT6A, H2BC14, CA8, SP9, AC012512.1, CPSF4L, RP11-432M8.21, NKD1, H3C11, CPLX2, RP11-432M8.19, OBP2A, INHBB, DLGAP1,
LHFPL1, H1-9P, RP11-315O8.1, CNTN1, RP1-81D8.4, H2AC16, NME1P1, AC119403.1, PRDM13, HORMAD1, KREMEN1, SERF1AP1, H4C14, H3C12, HES6, FZD1, CYCSP6, BEX5, HTR2C, CILK1, DNAH9, UGT2B7, UMOD, UGT2B28, UGT2B10,
RP11-468N14.3, UGT2B4, CHRNB2, UGT1A9, CTD-2005D20.1, RP13-644M16.5, HMGN1P16, UGT1A4, RP5-1059H15.1, IBSP, AQP2, OXGR1, H4C13, UGT1A6, LPA, KCNH8, TMPRSS11E, AC074290.1, UGT2B27P, SOX14, PCDHA3, RPL7AP28, UGT2B15, ADAMTS18, RAP2A,
RP11-704M14.2, SPANXC, DACT1, UGT2A3, MORC1, SCG2, SLC22A6, H1-5, FGF19, SLC12A1, TYRP1, AQP4, LYRM2, ASPSCR1, H2BC10, POU3F2, UGT1A3, UGT2B11, CTA-444M12.3, RP11-1267H10.4, CBY2, SLC22A12, SPOPL, ZNF773, UGT2B17,
GABRA3, GRM8, RP11-293G6__B.8, H3C13, RP11-468N14.7, UGT1A10, UGT1A8, FGF20, H2AC14, DTNA, MYCN, USP40, UGT1A1, H2AC15, RP11-51L5.3, SLC17A3, PCDHB3, RP11-468N14.5, ACP4, IGFL1, UGT1A2P, TMEM174, RP11-1267H10.3, GPR155, UGT1A5,
RP11-468N14.09, CDH16, ID4, UGT2A2, UGT2B29P, PROSER1, H1-3, UGT2A1, HMX3, MROH2A, WIF1, SNRPGP1, CXorf51B, TMPRSS15, CH507-152C13.3, H2BC18, AC114812.5, CNTNAP5, SOX2, DEFA11P, HDGFP1, AC114812.10, VWA2, MEPE, GJB1,
MTND5P40, KIF19, H2BC26, H2BC21, C1GALT1C1L, UGT1A12P, ALK, PCDHGB1, AQP10, H3C15, H3C14, CARS1P2, GNG4, GIP, TOP2A, SLC2A12, GATA4, ERMN, RP11-672A2.7, PERP, OTOP3, MYL6BP1, RP11-1267H10.1, SH3BP4, RP11-51E20.1,
H2BC8, DNAJB3P, ESRRG, UGT1A11P, GMCL1P2, TDRD5, PTHLH, MTUS2, SLC18A1, RP13-644M16.1, UGT2B24P, GSX1, RP11-468N14.6, DMRTA2, KATNIP, HAPLN4, CST9LP2, TMPRSS5, RASL11B, H2AC21, RP11-471M2.4, LCT, LYZL2, H2AC20, C5orf46,
DRD2, FXYD4, S100G, AQP6, ADA, WNT10A, RPL17P11, H2AC18, CYP2A6, KRT75, NKX2-1, NUF2, UGT2B26P, RP11-70K10.2, SH3GL2, RP11-618I10.2, ZIC1, RP11-618I10.3, NUP155, RPS3AP3, HJURP, H2AC8, COPS8, FOXA2, RP11-813N20.2,
RPS3AP23, OPRD1, CNTN5, DSG1, RPL39P6, RP11-676B18.2, CCT5, FMO6P, DARS2, FOLH1, AC016717.1, NTRK2, KANK4, ISM2, IQCH, DHFRP1, MAOB, UGT1A13P, RP11-790I12.6, UCK2, SLC46A1, SEBOX, HAX1, CEP72, SYT4,
CYP4A11, TRAV41, RASSF6, CTB-1144G6.5, H4C10P, SP5, GSTA4, SLC16A12, FZD10, OGDHL, H2BC1, H2BC13, GABRB1, TRIP13, BARD1, MLN, AMOT, OFCC1, RP3-344J20.1, TARS1, WDR72, RAB39A, GC, RP13-644M16.4, FSTL5,
PPP2R2C, FOLH1B, CYP2C9, TMEM198, ADAMTS20, SMIM24, SLC13A2, LHFPL7, UBXN2A, MTND4P20, FOXQ1, RPIAP1, PLA2G12AP2, MGAT5, ASCL2, ROBO1, BMS1P10, ADH4, SLC22A8, BHMT, PGC, ENPP7, FBP1, DSC3, ETV1
